# ZBTB33

Organism: Homo sapiens
Source: Harmonizome dataset NURSA Protein-Protein Interactions
Set type: interacting protein
Association: protein-protein associations by co-occurrence of proteins in complexes recovered using IP-MS
Measurement: protein complex by immuno-precipitation followed by mass spectrometry

zinc finger and BTB domain containing 33. This gene encodes a transcriptional regulator with bimodal DNA-binding specificity, which binds to methylated CGCG and also to the non-methylated consensus KAISO-binding site TCCTGCNA. The protein contains an N-terminal POZ/BTB domain and 3 C-terminal zinc finger motifs. It recruits the N-CoR repressor complex to promote histone deacetylation and the formation of repressive chromatin structures in target gene promoters. It may contribute to the repression of target genes of the Wnt signaling pathway, and may also activate transcription of a subset of target genes by the recruitment of catenin delta-2 (CTNND2). Its interaction with catenin delta-1 (CTNND1) inhibits binding to both methylated and non-methylated DNA. It also interacts directly with the nuclear import receptor Importin-α2 (also known as karyopherin alpha2 or RAG cohort 1), which may mediate nuclear import of this protein. Alternatively spliced transcript variants encoding the same protein have been identified.[provided by RefSeq, May 2010] (NCBI Entrez Gene Database, 10009)

Genes (3):
- KIF4A (kinesin family member 4A)
- SHMT2 (serine hydroxymethyltransferase 2)
- HPS6 (HPS6 biogenesis of lysosomal organelles complex 2 subunit 3)

Link: http://www.ncbi.nlm.nih.gov/gene/10009
